# protein sequestering activity

Organism: Danio rerio
Source: Gene Ontology annotations
Aspect: molecular function
Evidence codes: IBA biological aspect of ancestor; ISS sequence or structural similarity

Binding to a protein to prevent it from interacting with other partners or to inhibit its localization to the area of the cell or complex where it is active.

Genes annotated directly (3):
- smo (smoothened, frizzled class receptor): enables, ISS
- ywhag1 (3-monooxygenase/tryptophan 5-monooxygenase activation protein, gamma polypeptide 1): enables, ISS
- impact (impact RWD domain protein): enables, ISS

Genes annotated directly: enables, IBA (7):
- dzip1 (DAZ interacting zinc finger protein 1)
- laptm5 (lysosomal protein transmembrane 5)
- nfkbiaa (nuclear factor of kappa light polypeptide gene enhancer in B-cells inhibitor, alpha a)
- pxnb (paxillin b)
- stk11ip (serine/threonine kinase 11 interacting protein)
- tmsb (thymosin, beta)
- zgc:172136 (zgc:172136)

Identifier: GO:0140311
Parent terms: is a molecular sequestering activity
